Gene set: Endometrial cancer
Species: Mus musculus
Database: Enrichr library KEGG 2019 Mouse
Set type: genes taking part in a curated pathway
Resource: https://www.kegg.jp/

Genes (58):
- Akt1 (Akt serine/threonine kinase 1)
- Akt2 (Akt serine/threonine kinase 2)
- Akt3 (Akt serine/threonine kinase 3)
- Apc (APC, WNT signaling pathway regulator)
- Apc2 (APC regulator of WNT signaling pathway 2)
- Araf (Araf proto-oncogene, serine/threonine kinase)
- Axin1 (axin 1)
- Axin2 (axin 2)
- Bad (BCL2-associated agonist of cell death)
- Bak1 (BCL2-antagonist/killer 1)
- Bax (BCL2-associated X protein)
- Braf (B-Raf proto-oncogene, serine/threonine kinase)
- Casp9 (caspase 9)
- Ccnd1 (cyclin D1)
- Cdh1 (cadherin 1)
- Cdkn1a (cyclin dependent kinase inhibitor 1A)
- Ctnna1 (catenin alpha 1)
- Ctnna2 (catenin alpha 2)
- Ctnna3 (catenin alpha 3)
- Ctnnb1 (catenin beta 1)
- Ddb2 (damage specific DNA binding protein 2)
- Egf (epidermal growth factor)
- Egfr (epidermal growth factor receptor)
- Erbb2 (erb-b2 receptor tyrosine kinase 2)
- Foxo3 (forkhead box O3)
- Gadd45a (growth arrest and DNA-damage-inducible 45 alpha)
- Gadd45b (growth arrest and DNA-damage-inducible 45 beta)
- Gadd45g (growth arrest and DNA-damage-inducible 45 gamma)
- Grb2 (growth factor receptor bound protein 2)
- Gsk3b (glycogen synthase kinase 3 beta)
- Hras (Hras proto-oncogene, GTPase)
- Ilk (integrin linked kinase)
- Elk1 (ETS transcription factor ELK1)
- Kras (Kras proto-oncogene, GTPase)
- Lef1 (lymphoid enhancer binding factor 1)
- Map2k1 (mitogen-activated protein kinase kinase 1)
- Map2k2 (mitogen-activated protein kinase kinase 2)
- Mapk1 (mitogen-activated protein kinase 1)
- Mapk3 (mitogen-activated protein kinase 3)
- Mlh1 (mutL homolog 1)
- Myc (Myc proto-oncogene, bHLH transcription factor)
- Nras (Nras proto-oncogene, GTPase)
- Pdpk1 (3-phosphoinositide dependent protein kinase 1)
- Pik3ca (phosphatidylinositol-4,5-bisphosphate 3-kinase catalytic subunit alpha)
- Pik3cb (phosphatidylinositol-4,5-bisphosphate 3-kinase catalytic subunit beta)
- Pik3cd (phosphatidylinositol-4,5-bisphosphate 3-kinase catalytic subunit delta)
- Pik3r1 (phosphoinositide-3-kinase regulatory subunit 1)
- Pik3r2 (phosphoinositide-3-kinase regulatory subunit 2)
- Pik3r3 (phosphoinositide-3-kinase regulatory subunit 3)
- Pten (phosphatase and tensin homolog)
- Raf1 (Raf1 proto-oncogene, serine/threonine kinase)
- Sos1 (SOS Ras/Rac guanine nucleotide exchange factor 1)
- Sos2 (SOS Ras/Rho guanine nucleotide exchange factor 2)
- Tcf7 (transcription factor 7, T cell specific)
- Tcf7l1 (transcription factor 7 like 1 (T cell specific, HMG box))
- Tcf7l2 (transcription factor 7 like 2, T cell specific, HMG box)
- Polk (polymerase (DNA directed), kappa)
- Trp53 (transformation related protein 53)
